Gnathostomata
Rattus norvegicus, miEAA, MirGeneDB node family precursor

microRNAs (7):
rno-mir-425, rno-mir-1306, rno-mir-150, rno-mir-139, rno-mir-32, rno-mir-191a, rno-mir-214
